Organism: Rattus norvegicus
Source: Gene Ontology annotations
Aspect: biological process
Evidence codes: IEA electronic annotation; IMP mutant phenotype; ISO sequence orthology

Genes annotated directly (7):
- Apoe (apolipoprotein E): involved in, ISO
- Bloc1s6 (biogenesis of lysosomal organelles complex 1 subunit 6): involved in, IEA
- Commd1 (copper metabolism domain containing 1): acts upstream of or within, ISO
- Dgat2 (diacylglycerol O-acyltransferase 2): involved in, IEA; ISO
- Fbn1 (fibrillin 1): involved in, IEA; ISO
- Lipc (lipase C, hepatic type): involved in, IMP PMID:9822677
- Lpcat3 (lysophosphatidylcholine acyltransferase 3): acts upstream of or within, ISO

Further genes annotated to more specific terms (53):
Abca1 Abca5 Abca7 Abcg1 Acsl3 Adipoq Apoa1 Apoa2 Apoa4 Apoa5 Apob Apoc1 Apoc2 Apoc3 Apoh Apom Arf1 Cd36 Cd36l1 Ces1d Cideb Dgat1 Ehd1 Fabp1 Fech
Lcat Ldlr Ldlrap1 Lipa Lipg Lmf1 LOC134486712 Lpl Mfsd2a Mpo Msr1 Mttp Pla2g10 Pla2g12b Pla2g2a Pla2g2e Pla2g3 Pla2g5 Pla2g7 Pltp Pnlip Pnliprp1 Pnliprp2 Scarb1 Soat1
Soat2 Vldlr Washc1

GO term: regulation of plasma lipoprotein particle levels
Any process involved in the maintenance of internal levels of plasma lipoprotein particles within an organism.
Identifier: GO:0097006
Parent terms: is a regulation of biological process
Child terms with annotated genes: plasma lipoprotein particle remodeling (31); plasma lipoprotein particle assembly (22); plasma lipoprotein particle clearance (27)
